Disease: developmental delay with dysmorphic facies and dental anomalies
Species: Homo sapiens
Database: GenCC gene-disease validity submissions
Identifier: MONDO:0030988

Genes (1):
- SATB1 (SATB homeobox 1): strong (autosomal dominant, Labcorp Genetics (formerly Invitae)) PMID:33513338
